# iminoglycinuria

Organism: Xenopus tropicalis
Source: Alliance of Genome Resources disease annotations
Evidence codes: IEA electronic annotation

A renal tubular transport disease characterized by impaired renal tube reabsorption of proline, hydroxyproline and glycine and elevated urine levels of the imino acids and glycine that has material basis in homozygous mutation in SLC36A2 on chromosome 5q33.1 combined with either heterozygous mutation in SLC6A20 gene on chromosome 3p21.31 or homozygous mutation in SLC6A19 on chromosome 5p15.33.

Associated genes (1):
- slc36a1 (solute carrier family 36 (proton/amino acid symporter), member 1): implicated via orthology, IEA based on SLC36A2 (Hsa)

Identifier: DOID:0112265
Parent terms: is a digenic disease; is a renal tubular transport disease
